# desmosome

Organism: Homo sapiens
Source: Harmonizome dataset GeneRIF Biological Term Annotations
Set type: biological term
Association: gene-biological term associations from literature-supported statements describing functions of genes
Measurement: association by literature curation

A cell-cell junction in which: on the cytoplasmic surface of each interacting plasma membrane is a dense plaque composed of a mixture of intracellular anchor proteins; a bundle of keratin intermediate filaments is attached to the surface of each plaque; transmembrane adhesion proteins of the cadherin family bind to the plaques and interact through their extracellular domains to hold the adjacent membranes together by a Ca2+-dependent mechanism. (Gene Ontology, GO_0030057)

Genes (21):
ATP2A2, CAV1, CDH1, CKAP4, CTNND1, DSC2, DSC3, DSG1, DSG2, DSG3, DSP, EGFR, JUP, KIF2A, KTN1, PKP1, PKP2, PKP3, PKP4, PRKCA, SFN
